Compound: irinotecan
Species: Homo sapiens
Database: DSigDB
Evidence: approved drug, ChEMBL activity

Targets (1):
- TOP1 (DNA topoisomerase I)
